Organism: Mus musculus
Source: Gene Ontology annotations
Aspect: molecular function
Evidence codes: IBA biological aspect of ancestor; IEA electronic annotation; ISO sequence orthology; ISS sequence or structural similarity

Genes annotated directly (7):
- Ctdp1 (CTD phosphatase subunit 1): enables, IEA; IBA; ISO
- Ctdsp1 (CTD small phosphatase 1): enables, IEA; IBA; ISO
- Ctdsp2 (CTD small phosphatase 2): enables, IEA; IBA; ISO
- Ctdspl (CTD small phosphatase like): enables, IEA; IBA
- Ctdspl2 (CTD small phosphatase like 2): enables, ISO
- Rpap2 (RNA polymerase II associated protein 2): enables, IEA; ISS; IBA; ISO
- Ssu72: enables, ISS; IBA; IEA; ISO

Further genes annotated to more specific terms (2):
Ppp1ca, Ppp2ca

GO term: RNA polymerase II CTD heptapeptide repeat phosphatase activity
Catalysis of the reaction: RNA polymerase II large subunit CTD heptapeptide repeat--phospho-L-serine/threonine (consensus YSPTSPS) + H2O = RNA polymerase II large subunit + phosphate.
Identifier: GO:0008420
Synonyms: CTD phosphatase activity; RNA polymerase II carboxy-terminal domain phosphatase activity
Parent terms: is a protein serine/threonine phosphatase activity; is a RNA polymerase II CTD heptapeptide repeat modifying activity
Child terms with annotated genes: RNA polymerase II CTD heptapeptide repeat S2 phosphatase activity (1); RNA polymerase II CTD heptapeptide repeat S5 phosphatase activity (2); RNA polymerase II CTD heptapeptide repeat S7 phosphatase activity (1)
